# 15120960-Table2

Organism: Homo sapiens
Source: Harmonizome dataset GeneSigDB Published Gene Signatures
Set type: PubMedID
Association: gene-PubMedID associations by PubMedID of publication reporting gene signature
Measurement: association by data aggregation

Genes (37):
- ALAS1 (5'-aminolevulinate synthase 1)
- ANLN (anillin, actin binding protein)
- AURKA (aurora kinase A)
- BUB1 (BUB1 mitotic checkpoint serine/threonine kinase)
- CDC20 (cell division cycle 20)
- CDC25C (cell division cycle 25C)
- CDT1 (chromatin licensing and DNA replication factor 1)
- CKS2 (CDC28 protein kinase regulatory subunit 2)
- COMMD7 (COMM domain containing 7)
- CUL1 (cullin 1)
- ECT2 (epithelial cell transforming 2)
- FAM76B (family with sequence similarity 76 member B)
- H2AC4 (H2A clustered histone 4)
- H2AX (H2A.X variant histone)
- H3C2 (H3 clustered histone 2)
- HLA-A (major histocompatibility complex, class I, A)
- HMGN1 (high mobility group nucleosome binding domain 1)
- IFNAR2 (interferon alpha and beta receptor subunit 2)
- ITGB7 (integrin subunit beta 7)
- JUND (JunD proto-oncogene, AP-1 transcription factor subunit)
- KIF22 (kinesin family member 22)
- KPNA2 (karyopherin subunit alpha 2)
- MAPRE1 (microtubule associated protein RP/EB family member 1)
- MTHFD2 (methylenetetrahydrofolate dehydrogenase (NADP+ dependent) 2, methenyltetrahydrofolate cyclohydrolase)
- NCDN (neurochondrin)
- NEK2 (NIMA related kinase 2)
- ORC5 (origin recognition complex subunit 5)
- PRC1 (protein regulator of cytokinesis 1)
- PTTG1 (PTTG1 regulator of sister chromatid separation, securin)
- SMG5 (SMG5 nonsense mediated mRNA decay factor)
- SYNCRIP (synaptotagmin binding cytoplasmic RNA interacting protein)
- TCF19 (transcription factor 19)
- TIMP2 (TIMP metallopeptidase inhibitor 2)
- TNNC1 (troponin C1, slow skeletal and cardiac type)
- TRAFD1 (TRAF-type zinc finger domain containing 1)
- UCK1 (uridine-cytidine kinase 1)
- ZSCAN21 (zinc finger and SCAN domain containing 21)

Study: PMID:15120960
Link: http://genesigdb.org/genesigdb/signaturedetail.jsp?signatureId=15120960-Table2
